Organism: Homo sapiens
Source: Rat Genome Database disease ontology annotations
Evidence codes: IAGP association of genotype and phenotype

Genes annotated directly (1):
- PNLIP: IAGP from ClinVar; IAGP from OMIM; IAGP from ClinVar PMID:17576681; 2 more

Disease: Pancreatic Lipase Deficiency
Identifier: DOID:9006405
Synonyms: PANCREATIC COLIPASE DEFICIENCY; PANCREATIC TRIACYLGLYCEROL LIPASE DEFICIENCY; PNLIPD; PNLIP-RELATED CONDITION
Parent terms: is a pancreas disease; is a lipid metabolism disorder
